glutamate decarboxylase activity
Candida tropicalis MYA-3404, Gene Ontology annotations

Catalysis of the reaction: L-glutamate = 4-aminobutanoate + CO2.

Identifier: GO:0004351
Parent terms: is a carboxy-lyase activity
Aspect: molecular function
Evidence codes: IEA electronic annotation

Genes annotated directly (2):
- CTRG_03472 (uncharacterized protein): enables, IEA
- GAD1 (glutamate decarboxylase): enables, IEA
